# endocardial progenitor cell migration to the midline involved in heart field formation

Organism: Danio rerio
Source: Gene Ontology annotations
Aspect: biological process
Evidence codes: IGI genetic interaction

The orderly movement of an endocardial progenitor cell toward the midline to form the heart field. Cardiac muscle progenitor cells are non-terminally differentiated, mesoderm-derived cells that are committed to differentiate into endocardial cells of the heart.

Genes annotated directly (1):
- vegfaa (vascular endothelial growth factor Aa): acts upstream of or within, IGI with ZFIN:ZDB-MRPHLNO-051212-1, ZFIN:ZDB-MRPHLNO-080708-7, ZFIN:ZDB-MRPHLNO-110628-2, ZFIN:ZDB-MRPHLNO-110628-4 PMID:21385766

Identifier: GO:0003262
Parent terms: is a cardioblast migration to the midline involved in heart field formation
